SIN/MEN two-component GAP complex
Candida albicans SC5314, Gene Ontology annotations

A protein complex that acts as a two-component GTPase-activating protein for the Tem1/Spg1 GTPase, thus regulating a signal transduction cascade (the mitotic exit network, MEN, in budding yeast; the septation initiation network, SIN, in fission yeast), which is required for mitotic exit and cytokinesis. The complex keeps the GTPase inactive until the spindle is properly oriented, thus inhibiting MEN/SIN activation.

Identifier: GO:1990334
Parent terms: is a GTPase activator complex; part of spindle pole body
Aspect: cellular component
Evidence codes: IBA biological aspect of ancestor

Genes annotated directly (1):
- BFA1 (Bfa1p): part of, IBA
